Set: short fibula
Species: Mus musculus (genes given as human orthologs)
Database: Harmonizome dataset MPO Gene-Phenotype Associations
Description: Underdevelopment of the fibula. (Human Phenotype Ontology, HP_0003038)
Link: http://www.informatics.jax.org/searches/Phat.cgi?id=MP:0002765
Set type: phenotype
Association: gene-phenotype associations from phenotyping studies of knockout mice
Measurement: association by various assays depending on phenotype

Genes (17):
PRRX1, FGF9, SMOC1, GLI3, ROR2, GDF5, RSPO2, VKORC1, SHH, PHEX, NPPC, IHH, WNT7A, RYK, GLI2, IFT172, LNPK
